Organism: Caenorhabditis elegans
Source: Gene Ontology annotations
Aspect: biological process
Evidence codes: IMP mutant phenotype; TAS traceable author statement

Genes annotated directly (2):
- efa-6 (Exchange factor for Arf-6): involved in, IMP PMID:21076413
- plk-1 (Serine/threonine-protein kinase plk-1): involved in, IMP PMID:10660671; TAS PMID:10660671

Further genes annotated to more specific terms (1):
lpin-1

GO term: mitotic nuclear membrane disassembly
The mitotic cell cycle process in which the controlled partial or complete breakdown of the nuclear membranes during occurs during mitosis.
Identifier: GO:0007077
Synonyms: mitotic nuclear envelope breakdown
Parent terms: is a nuclear membrane disassembly; is a mitotic cell cycle process
Child terms with annotated genes: lamin depolymerization (1)
